Organism: Homo sapiens
Source: Enrichr library Rare Diseases AutoRIF Gene Lists
Set type: genes associated with a disease
Resource: https://amp.pharm.mssm.edu/geneshot/

Genes (13):
ADAMTS13 C3 C5 CD46 CFH CFI ECD GALE KIT NUCLEOLIN SERPINA5 THBD TTPA

Gene set: Thrombomodulin anomalies familial
